GO term: rRNA (adenine(2503)-C2-)-methyltransferase activity
Species: Escherichia coli K-12
Database: Gene Ontology annotations
Description: Catalysis of the reaction: adenosine2503 in 23S rRNA + 2 reduced [2Fe-2S]-[ferredoxin] + 2 S-adenosyl-L-methionine = 2-methyladenosine2503 in 23S rRNA + 5'-deoxyadenosine + L-methionine + 2 oxidized [2Fe-2S]-[ferredoxin] + S-adenosyl-L-homocysteine.
Identifier: GO:0070040
Parent terms: is a C-methyltransferase activity; is a rRNA (adenine) methyltransferase activity
Aspect: molecular function
Evidence codes: IDA direct assay; IEA electronic annotation; IMP mutant phenotype

Genes annotated directly (1):
- rlmN (23S rRNA m(2)A2503 methyltransferase/tRNA m(2)A37 methyltransferase): enables, IMP PMID:18025251; IDA PMID:20184321; IEA
